Organism: Homo sapiens
Source: ChEA3 tissue library, brain
Content: genes co-expressed with the factor in samples of this tissue

Co-expressed genes (300):
OR1S2, RP5-1024G6.9, RP11-38J22.2, LYZL6, PCBP2P3, OR51B3P, MAP2K6, GOLGA2P2Y, HSBP1, PTPN7, SNRPGP14, AC025335.1, LRRC37A5P, MORC1, SNX29P2, TMEM236, CNOT9, DEFB118, IKZF3, C5AR2, LAMTOR5, ZNF123P, CNKSR3, RP11-10O17.1, SLC30A2,
AC073065.3, HCAR1, POT1, RP11-12A20.4, SEC14L6, SLC25A45, TNFRSF9, ADGRD2, SCIN, AL365202.1, CYP2B6, SPIB, SACK1F, C6orf132, RP11-307A17.2, MARCKSL1P2, TTL, PDE6A, HELB, CA5A, CTC-281F24.3, NR1I3, TRIM72, CASP10, IZUMO1,
RP11-153M7.3, FBXO48, ZCWPW2, ACVR2B, SPN, LRRC74B, ANGPT4, SLC15A1, SKIL, CRACR2A, MLANA, CDH17, KCNA7, PGBD4, AC013429.4, FAM3B, TRIM51HP, AKR1D1, KIR3DX1, DOCK8, RPS6KA5, MTCO1P14, AP1S3, WFDC1, ZNF554,
CSMD3, RDH16, RP11-333E13.4, AMD1P4, PABPC1P11, ITGA6, KCNK6, TCF23, APELA, ACTR3C, RP3-469D22.1, AC109486.1, NIBAN3, ARL17A, NCMAP, ZNF676, DPYSL2, TMPRSS13, GGT6, TRIM38, TOGARAM2, SHISAL2A, PNLIPRP1, C1orf167, RP11-3K24.2,
HTN3, SLC13A2, ZNF101, FER1L5, NOS1, TBC1D32, ZNF835, RP11-229P13.2, SGK3, LSM12, RP11-294O2.1, PRRG4, ZNF793, LGSN, F2RL3, ZNF26, CDH26, KCNE1, GDF5-AS1, RP11-526A4.1, NAALADL2, PCDHB13, SERPINA10, ZFP42, RP11-169L17.3,
ZNF773, PLA2G7, IYD, ZNG1C, CCL28, ZNF969P, ACKR2, KCNJ14, ANKRD36BP2, FOXL2NB, POU2F3, ZKSCAN3, PARP15, C16orf54, RHBG, ZNF891, RP11-791G16.2, SYNE3, ERN1, MTHFD2P1, GFI1B, CIROZ, NOX1, MEIOC, ZBTB25,
RP11-393I2.2, VWA5B1, ACOT11, DSG3, CELA3B, EYS, PKD1L2, USHBP1, DUSP28, MIOX, MRPS17P1, ALPK1, HTN1, ZNF713, CFAP221, OPA3, BNIPL, LPAL2, LSM5, ANKLE1, PRDX3P2, ANKRD10, SH2D3A, ANKRD44, TMEM138,
ZC3H11D, TRIM73, AKR1B15, ZNF506, CLLU1, RP11-439L8.2, RASGRP3, C1orf56, CKS2, KIN, STK3, PSD4, CASP2, ZBTB8B, RPL21P28, ZBTB8A, GSDMA, CLNK, CRX, POLR1F, SLC25A16, HTR3B, MDM4, RP11-428G5.7, LRRC10,
SIGLEC10, OPRM1, CTD-2026D20.3, PINLYP, APOBEC3G, TCAF2, TSPAN10, OLA1P3, PDILT, L2HGDH, G6PC1, CENPI, CCDC200, TMPRSS4, MARVELD3, MR1, EFCAB3, CYSLTR1, ZNF716, XKR9, KLRK1, CTD-2311M21.2, TNRC6B, RP11-153I24.5, SLFN12L,
FCAR, CDKL1, ETFBKMT, ITK, OTOA, ZNF32, CLN3, AC016712.1, ACSM2B, CCDC122, LRRC37A6P, RPL29P25, LRRC2, CASP16P, SLC14A2, RP11-74M13.4, NEK5, ASB3, AGGF1P3, GALR1, RNF125, BPIFB1, RO60, PCDH11X, RP11-455G16.1,
TMEM184A, ZNF383, RP11-460G11.2, CFAP69, SERPINB10, RASSF6, GCNT3, SDCCAG8, CTD-2554C21.2, RPS4XP3, AC002429.5, RP11-568K15.1, CYP2B7P, ATP8B3, SNRPEP4, COX6B2, TM4SF20, VN1R65P, MEFV, RP11-159H10.4, ZNF674, SLC22A9, RP11-628J14.1, OTUD6A, ATP6V0D2,
LRMDA, CCDC152, TNS4, CTCFL, KCNE4, NUGGC, REXO1L1P, HAVCR2, CCDC30, MIXL1, NPFFR1, PAICSP4, MYCBPAP, NCKAP1L, FCRL2, FAM234B, RP1-76C18.1, NMNAT1, GK5, TAF1L, STMND1, ANKRD45, TOR1AIP2, GPR157, CA5B

Transcription factor: ZNF208 (zinc finger protein 208)
